Organism: Homo sapiens
Source: Enrichr library Rare Diseases GeneRIF ARCHS4 Predictions
Set type: genes associated with a disease
Resource: https://www.ncbi.nlm.nih.gov/gene/about-generif

Genes (200):
PRB1 PRPF19 MXD4 MISP AP2A2 BTBD2 PTPN23 RPL28 ISX SLC4A2 SYNGR2 OAZ1 KIF13B SSNA1 NOP53 GUCY2C GSK3A SLC17A5 CTDNEP1 NHERF1 CORO1B SLC6A19 ZNF865 CLDN3 SDF4
SI RARRES2 TM6SF2 CES2 CLRN3 KCNJ1 ANPEP GET3 VDR GUCA2B MRPL12 PPDPF CLCA1 SSBP4 AC079150.2 BTNL3 MAP2K2 SLC13A2 GIPC1 BAK1 PGAP6 CDIPT INPP5J PRELID1 MARK2
AOC1 CFB RAB35 ZNF598 RPS19BP1 CUBN DDX54 LRP10 PRAP1 CASR TMIGD1 CDHR2 CHGA EDF1 SLC5A12 MGAT4B SCAMP2 NUCB1 SYT12 RBM42 PAX1 ACE2 XPNPEP2 CCDC124 CSNK1G2
EPS8L3 PRR15L GNB2 SLC5A1 LMAN2 TMEM109 BAG6 RBP2 PTH EPB41L3 EGF CLTB BSPRY RAB5C PNPLA6 SZRD1 HSD11B2 UMOD CHMP1A CDHR5 LGALS4 CDX1 PTGES2 GPA33 ACE
AMN ANXA11 ARHGEF18 DGAT1 SLC38A10 CDX2 FASTK CLPTM1 GUCA2A KLF16 PPP1CA ZBED10P LCN2 CCDC86 KCNJ16 CANT1 CYP26B1 PFN1 MYO1D ST14 AKT1S1 CYB561 MEP1A CPTP FBXW5
SLC34A1 ACTN4 RAB1B BTNL8 CPO CLCNKA LRRC61 NCLN KIAA2013 DRAP1 EPCAM CFL1 BAIAP2L2 PHGR1 PPP4C MAF1 NELFB CLDN7 CAPNS1 IPMK TMEM127 MLLT1 EPN1 ARL6IP4 NHERF4
SLC25A6 AURKAIP1 TMEM54 GBA3 CDH17 AKT1 ITPK1 SLC10A2 GCM2 MVP ATP1A1 ESRRA ATP1B1 PACS1 APH1A PEPD CTDSP1 SCYL1 ENTPD8 USF2 OGFR MYO1A UPF1 CENPB ENPEP
TMED9 SLC27A4 RER1 DPP7 DCAF15 KL CDH16 MOGAT2 ATP6V0C PLCB3 SCAF1 MZT2B REPIN1 DAPK3 AQP2 TSPO ARF1 SLC25A10 SH3GLB2 CYBA SLC36A1 RNASET2 ALDOB DPEP1 DNM2

Gene set: Hyperparathyroidism familial primary
